Abnormal Urination MP:0001756
Mus musculus, Enrichr library MGI Mammalian Phenotype Level 4 2024

Set type: genes associated with a phenotype
Resource: http://www.informatics.jax.org/

Genes (9):
Aldh2, Aplnr, Hsf2bp, Pcca, Plxnb2, Slc3a1, Trpv1, Vav3, Wnt3a
